# ribosomal small subunit binding

Organism: Rattus norvegicus
Source: Gene Ontology annotations
Aspect: molecular function
Evidence codes: IBA biological aspect of ancestor; IEA electronic annotation; ISO sequence orthology; ISS sequence or structural similarity

Binding to a small ribosomal subunit.

Genes annotated directly (5):
- Mcts1 (MCTS1, re-initiation and release factor): enables, ISS; ISO
- Usp16 (ubiquitin specific peptidase 16): enables, ISS; IEA; ISO
- Denr (density regulated reinitiation and release factor): enables, IBA
- Eif1b (eukaryotic translation initiation factor 1B): enables, IBA
- Eral1 (Era-like 12S mitochondrial rRNA chaperone 1): enables, ISS; IBA; ISO

Genes annotated directly: enables, ISO (4):
Ddx3x Eif1 Nme1 Npm1

Genes annotated directly: enables, IEA; ISO (7):
Dhx29, Ptcd3, G3bp1, Mtif3, Rbfa, Ung, Larp1

Identifier: GO:0043024
Parent terms: is a ribosome binding
